# cutaneous leishmaniasis

Organism: Mus musculus
Source: Rat Genome Database disease ontology annotations
Evidence codes: IEP expression pattern; IMP mutant phenotype; ISO sequence orthology

A leishmaniasis that involves skin infection caused by Leishmania species, resulting in one or more cutaneous lesions.

Genes annotated directly (29):
- Cat (catalase): ISO PMID:9892499
- Ccl2 (C-C motif chemokine ligand 2): ISO from CTD PMID:20102417
- Ccr1 (C-C motif chemokine receptor 1): IEP PMID:12874303
- Ccr2 (C-C motif chemokine receptor 2): IEP PMID:12874303
- Ccr5 (C-C motif chemokine receptor 5): ISO PMID:23632983
- Cd163 (CD163 antigen): ISO PMID:32023254
- Cd274 (CD274 antigen): IMP PMID:16358363
- Col1a1 (collagen, type I, alpha 1): ISO PMID:25562121
- Cxcl15 (C-X-C motif chemokine ligand 15): ISO from CTD PMID:20102417
- Foxp3 (forkhead box P3): ISO PMID:29205403
- Ifng (interferon gamma): ISO from CTD PMID:20102417 | treatment, IEP PMID:27999013
- Il10 (interleukin 10): ISO from CTD PMID:20102417; ISO PMID:29205403
- Il13 (interleukin 13): treatment, IEP PMID:12739821; IEP PMID:18924210
- Il17a (interleukin 17A): ISO PMID:29205403
- Il1b (interleukin 1 beta): ISO from CTD PMID:20102417
- Il23a (interleukin 23, alpha subunit p19): IMP PMID:29078003
- Il4 (interleukin 4): ISO from CTD PMID:20102417
- Klrk1 (killer cell lectin-like receptor subfamily K, member 1): treatment, IMP PMID:26290604
- Ltb (lymphotoxin B): IMP PMID:17911622
- Mmp2 (matrix metallopeptidase 2): ISO from CTD PMID:21091666 | treatment, ISO PMID:21091666
- Pdcd1lg2 (programmed cell death 1 ligand 2): IMP PMID:16358363
- Pik3cd (phosphatidylinositol-4,5-bisphosphate 3-kinase catalytic subunit delta): treatment, IMP PMID:27999013
- Slc11a1 (solute carrier family 11 (proton-coupled divalent metal ion transporters), member 1): ISO PMID:20089160
- Sod1 (superoxide dismutase 1, soluble): ISO PMID:9892499
- Stat4 (signal transducer and activator of transcription 4): IMP PMID:10458767
- Tlr2 (toll-like receptor 2): ISO PMID:20493664
- Tlr4 (toll-like receptor 4): ISO PMID:20493664
- Tlr9 (toll-like receptor 9): ISO PMID:20493664
- Tnf (tumor necrosis factor): ISO from CTD PMID:20102417

Shown not to apply (3):
- Ccr5 : no association, ISO PMID:17214851
- Lta (lymphotoxin A)
- Tnf : no association, ISO PMID:16950634

Further genes annotated to more specific terms (1):
- Lta (lymphotoxin A)

Identifier: DOID:9111
Synonyms: American Leishmaniasis; Asian desert cutaneous leishmaniasis; Cutaneous Leishmaniases; leproid leishmaniasis; New World Leishmaniasis; Old World Leishmaniasis
Parent terms: is a leishmaniasis
Child terms with annotated genes: mucocutaneous leishmaniasis (3)
